Organism: Homo sapiens
Source: Harmonizome dataset DrugBank Drug Targets
Set type: drug
Association: protein-drug associations by manual literature curation
Measurement: association by literature curation

Genes (7):
SLC6A4, HTR2A, HTR2B, GSTP1, SLC6A2, ALB, HTR2C

Set: Clomipramine
A dibenzoazepine that is 10,11-dihydro-5H-dibenzo[b,f]azepine which is substituted by chlorine at position 3 and in which the hydrogen attached to the nitrogen is replaced by a 3-(dimethylamino)propyl group. One of the more sedating tricyclic antidepressants, it is used as the hydrochloride salt for the treatment of depression as well as obsessive-compulsive disorder and phobias. (Chemical Entities of Biological Interest Ontology, CHEBI_47780)
Link: http://www.drugbank.ca/drugs/DB01242
